autosomal dominant nonsyndromic deafness 16
Homo sapiens, Rat Genome Database disease ontology annotations

An autosomal dominant nonsyndromic deafness that has material basis in variation in the chromosome region 2q23-q24.3.

Identifier: DOID:0110547
Synonyms: autosomal dominant deafness 16; AUTOSOMAL DOMINANT NONSYNDROMIC HEARING LOSS 16; DFNA16
Parent terms: is a autosomal dominant nonsyndromic deafness
Evidence codes: IAGP association of genotype and phenotype

Genes annotated directly (1):
- STRC (stereocilin): IAGP from ClinVar PMID:22147502
